hsa-miR-1
Homo sapiens, Harmonizome dataset TargetScan Predicted Conserved microRNA Targets

Link: http://www.targetscan.org/cgi-bin/targetscan/vert_70/targetscan.cgi?mirg=hsa-miR-1
Set type: microRNA
Association: target gene-microRNA associations predicted using conserved miRNA seed sequences
Measurement: association by computational motif search

Genes (777):
PDE7A, IP6K2, GPR137C, GNPDA2, IGF1, RIT2, HS3ST3B1, EIF1AX, HNRNPU, NXT2, CAGE1, NRP1, ARCN1, GPD2, GCH1, HELZ2, SFRP1, SLC44A1, SMIM14, ARK2C, SEPTIN2, FNDC3A, SLC71A1, TRANK1, MXD1,
NDRG3, E2F5, ANXA4, SCAF11, CEBPZ, MAL2, TMEM178A, MR1, MMP8, TRIM2, EDN1, MYO15A, SRSF9, GJA1, TMSB4X, NEXMIF, CLTC, ZNF280C, FYB1, TMSB4XP8, TIGD6, SRI, TACR1, ASH2L, AZIN1,
MON2, FNDC3B, BAG4, UBE4A, METTL21A, TPM3, CD2AP, MCHR1, PLPPR4, TNKS2, NUCLEOLIN, OTX2, STC2, CERT1, FN1, RASA1, MSANTD2, FBXL14, MAP4K3, ACER2, MAB21L1, GPR6, CTTNBP2NL, RSBN1, MATR3,
OSBPL7, VAMP4, MBLAC2, PAX3, TMEM243, NBEA, HACE1, ANXA2, NELFCD, ADPGK, PDCD10, CEP44, HOXB4, HMGCR, MIPOL1, ADAR, CREM, CHM, SNX2, KMT2E, RALGAPA1, CORO1C, RAB5A, HACD3, HMGN1,
TWF1, SKIDA1, ETS1, RNF213, API5, ATXN1L, PALS1, UST, ANKRD29, RNF145, EFNB2, MEOX2, SNED1, ANKIB1, WIPF2, SLC25A30, MOG, WDR48, SPRED1, HSP90B1, FUBP1, CLCN3, ZNF280D, NAMPT, FRS2,
SPTBN1, UBE2H, NT5C2, SLC25A36, DCAF12L1, TPM4, UNC119B, C2orf69, SETBP1, PLEKHA7, SEC23B, NOL4L, TTC3, SOWAHC, IPMK, HYCC1, PEX26, TSPAN4, NAP1L5, PTPRG, SLC29A3, BSCL2, MECOM, CAAP1, CNN3,
RARB, TPPP, BMPR1B, ATP6V1A, SYN3, UNC50, PCDH17, DDX5, KCTD10, PIRT, C2CD5, SF3B3, ZNF827, USP33, KTN1, ZNF26, LASP1, NALF1, ZFP36L1, PGM2, ARL10, ANKRD34B, CYB5B, SLC5A3, TAL1,
PPIB, ARIH1, SNAP25, PPP4R3B, BET1, GLIS2, PGD, MYLK, SMARCB1, SLC7A11, CCDC149, RAB43, EPB41L1, GLCCI1, KCNA5, TBC1D15, PHAX, TBP, RSBN1L, UTRN, PABPC4L, PHF6, TNS3, MMD2, GNE,
MINDY2, HOOK1, SMG7, NANP, SEC22B, KANK4, RRBP1, CPEB1, CPED1, LRRC8A, FNBP1L, STARD7, BDNF, KCNIP3, SPHK2, PTPRK, CITED2, KIF2A, TRAPPC3, ZNF24, WDR1, SLC15A2, DHX15, CCSAP, ADGRA3,
MPZL1, ARFIP1, SLC25A22, PDGFA, ZMAT3, TNPO2, C1RL, UHMK1, RIMOC1, YWHAZ, SULF1, ZBTB4, DICER1, MYEF2, ADAMTSL3, HSPD1, SLC22A15, SH3PXD2B, MMD, TAGLN2, SLC38A3, UBN2, DGKZ, MAP1A, SEC63,
TMCC1, ELOF1, SNX13, SACK1A, RSPO3, MIER1, LCOR, GIT1, HNRNPA3, SRSF1, THAP12, NAB1, ATG13, TRHDE, SPTLC3, TSPOAP1, CDK14, ASPH, TMED5, BCL11A, EIF4E, BCL7A, GDAP1L1, MET, ABHD2,
RFLNB, HNRNPK, SLC16A6, ZNF580, MNT, HCN1, MEX3C, PHF24, TTC7B, SH3BGRL3, MIMS2, RNF111, ANO1, ISY1-RAB43, HIVEP2, PHLDA1, NET1, EAF1, CERS2, NFATC3, AKAP11, TRA2B, THBS1, CXCL11, RNF38,
JARID2, BPNT1, MAPK3, MED1, CORO1B, PIP4P1, MAP3K1, TGIF2, PLXNA4, ZNF217, CACNA2D4, STK39, ZBTB6, SMAP1, C9orf152, MTSS1, HEYL, STX6, PICALM, NINJ1, UBR5, SLC10A7, ANP32E, RNGTT, SFPQ,
DLG2, POGK, FERRY3, MYO6, PDIK1L, CBL, CALM2, TMEM135, NKAPD1, XPO6, JUND, COMMD2, POC1B-GALNT4, DLG4, H3-3B, NR4A2, BTAF1, AP3D1, SEC61A1, NDFIP2, BOLL, GALNT4, AKAP12, HAND2, COL19A1,
CHST11, SRGAP2, FAM107B, SPEG, PREX1, SAFB2, PTPRS, TTPAL, JOSD1, PLEKHO2, COIL, STUM, EPB41L4B, DKK1, NETO1, PTGR3, NEDD4L, KIF3B, TSPYL4, AP1S1, GXYLT1, CPLX2, CDC42SE1, KLF4, NCK2,
BACH2, PLEKHM1, FGD4, PPP2R5A, DDX17, MCTP1, G6PD, KAT6A, ZNF148, VPS45, BCLAF3, NMT2, SEC62, MAGI2, THRB, GCLC, WASL, GAS2L1, PNP, MAN1C1, ZNF146, CHAMP1, KIAA0040, EYA4, KDELR2,
IL6ST, TOMM70, SOX9, PFN2, CT62, PRKCE, DLG1, FBXW7, G2E3, ZZZ3, LMBR1, CAVIN2, SLC39A9, PDCD4, RMDN2, HP1BP3, GLCE, SMYD4, RAP1B, SAMD8, FZD7, SLC6A13, SLC8A2, RTN3, SCD,
CTBP2, FBXO22, ARHGEF3, SNAI2, MEIS1, EIF4E3, RNF44, GRK3, DAAM1, PKD2, POU2F3, EML3, ZC2HC1C, POLA1, SLC38A2, SERP1, FUBP3, PTMA, LARP4, PTBP1, PTPN1, NR1H3, FBXO33, YES1, DIPK1A,
LEF1, SLC44A2, PXYLP1, EHMT2, LRCH1, GAK, ARG2, RAI1, SP2, TAOK3, NCBP1, C2orf68, PFKFB3, TBX3, LETM1, ACAP2, ASXL2, TEX2, RAPGEF2, EEIG1, ARF3, ATP6V1B2, RAP1A, MAP4K2, SLC24A4,
FOSB, SLC35F1, PLCG1, NRP2, HMBOX1, KCNJ2, CASKIN2, CASK, KHSRP, BSN, SLC6A15, MRPL52, NECAB1, INTS2, GNPTAB, CORIN, DIP2A, SPATS2L, ANKRD13A, TECPR2, NCOA1, MXD4, SGIP1, HSPE1, PIAS3,
IGFBP5, MGAT4A, MTX1, NALF2, ARHGAP21, ANP32B, TGFBR3, WBP1L, ZMYND11, UBE2R2, KLHL5, TENT5C, SRSF3, MARCKS, SMAD4, GPR158, SCAI, RUNDC3B, PRRC1, MICOS10, GADL1, RICTOR, SDCBP, ELMO1, TMEM259,
PTPN14, MPZ, PEA15, GTF2B, PLAG1, SRXN1, MYOCD, MTMR12, STAG2, PHKG2, STX12, CREBL2, DMPK, COG3, RNF138, PWWP3B, ARL3, PEX2, SEMA6D, EP400, ATG14, CAP1, EIF1AD, PIM1, SYT1,
KCTD13, PIK3C2A, AIF1L, PIK3C2B, LSMEM2, RNF157, SMARCC1, VEGFA, TMT1A, KLHL15, KDM5C, MAF, FAM91A1, LGI2, ISL2, DLC1, CREB5, ADAM12, DGKE, NOTCH3, CPA4, RCAN2, TCF20, TMX1, ABCA1,
ANKRD23, TIMP3, DAP, TBC1D5, SLC2A13, ZBTB7B, OTUD1, GPR85, OSBP, RETREG2, PHC2, GABBR2, BLCAP, MTPN, RERE, CDK9, NCOA3, SMG1, GNPNAT1, NFAT5, WNK3, ZBTB8A, COL4A3, ZFP36L2, SELENOT,
ARHGEF18, NAALADL2, LIFR, PAX8, CALM1, DDX3X, CCND1, GMFB, COX18, HIGD1A, VAMP2, CCND2, RNF141, HOXC13, PIK3R3, TRAPPC14, MINK1, SOX6, SH3GL1, SYNCRIP, SLC8A1, UBN1, SLC39A10, CRAMP1, DGKG,
LRAT, TLK2, SLC16A3, POLDIP3, PRDM16, VAT1, PEAK1, SYNRG, LIN7C, FBXL20, NPAS3, OTUD5, CTNND2, GDF6, OLFML2A, ARHGAP31, NRCAM, MAPKBP1, PHIP, SYT13, BAIAP2, PYGO2, ORAI3, FAF2, TAB3,
SLC25A1, PGAM1, KRAS, RBBP4, ZC3HAV1, FOXP1, SLC7A14, G3BP2, MOB3C, ZFHX4, TFE3, FRAS1, GLYR1, PDRG1, AMOTL2, PARVA, NUP50, ROGDI, RAB8A, MRTFA, SLC23A2, HIC2, IPO9, DCLK1, ATP2B4,
SLC25A25, EML4, PPP1R3B, ARHGAP23, WBP2, ZXDB, PAPOLG, VGLL4, NR4A3, ZNF236, PTPRD, HDAC4, RNF40, ABL2, VEZF1, ATP5MF-PTCD1, AMOT, PTCD1, RAB3B, RUNX1, YPEL2, RYBP, GAREM1, UBE2QL1, ACVR2B,
ARID2, PARM1, MPP7, DNAJC5, ERC1, TNPO1, SEC22C, TSPAN9, TRPS1, NR3C1, DENND11, VAPA, PAFAH1B1, ANKRD13C, NADK, CRIM1, FAM168B, CPSF7, PAX6, WIPI2, NSD1, SRRM4, NGFR, RRAGD, RALGAPB,
C3orf70, SLC31A1, MAPK1, ZBTB21, SMAD2, GOSR1, PFKFB2, CELSR3, ABI2, WASF2, GSK3B, SLC35B4, SYT2, BMF, CAPRIN1, MRTFB, OSBPL8, PHLPP2, CDON, GPR83, SH3TC2, EYA3, AGO1, BCL11B, ENTPD7,
CDK6, ZFP91, RIC3, TAOK1, DNAL1, ZNF652, SP1, GATAD2A, RORA, DCP2, TXLNG, QKI, MRAS, FZD4, CALN1, PAX7, KLF13, JCAD, TNRC6B, SLC7A6, KDSR, ZC3H7B, NDST1, SLC7A2, RIMS4,
ZNF516, FKTN
